Disease: Pulmonary Artery Stenosis
Species: Homo sapiens
Database: Rat Genome Database disease ontology annotations
Description: Narrowing of the PULMONARY ARTERIES.
Identifier: DOID:9007366
Synonyms: Pulmonary Artery Stenoses
Parent terms: is a Arterial Occlusive Diseases
Evidence codes: IAGP association of genotype and phenotype

Genes annotated directly (14):
- RHOB (ras homolog family member B): IAGP from ClinVar PMID:25741868
- PPP1CB (protein phosphatase 1 catalytic subunit beta): IAGP from ClinVar PMID:25741868
- LTBP4 (latent transforming growth factor beta binding protein 4): IAGP from ClinVar PMID:19836010; IAGP from ClinVar PMID:25741868
- SOS1 (SOS Ras/Rac guanine nucleotide exchange factor 1): IAGP from ClinVar PMID:17143282; IAGP from ClinVar PMID:25741868
- SLC2A10 (solute carrier family 2 member 10): IAGP from ClinVar PMID:16550171; IAGP from ClinVar PMID:17935213; IAGP from ClinVar PMID:18774132
- CARS2 (cysteinyl-tRNA synthetase 2, mitochondrial): IAGP from ClinVar PMID:25741868
- CHD7 (chromodomain helicase DNA binding protein 7): IAGP from ClinVar; IAGP from ClinVar PMID:17253929; IAGP from ClinVar PMID:25741868
- LZTR1 (leucine zipper like post translational regulator 1): IAGP from ClinVar PMID:25741868
- FRYL (FRY like transcription coactivator): IAGP from ClinVar PMID:25741868
- BCKDK (branched chain keto acid dehydrogenase kinase): IAGP from ClinVar PMID:25741868
- MYT1L (myelin transcription factor 1 like): IAGP from ClinVar PMID:25741868
- HECW2 (HECT, C2 and WW domain containing E3 ubiquitin protein ligase 2): IAGP from ClinVar
- MSTO1 (misato mitochondrial distribution and morphology regulator 1): IAGP from ClinVar
- FGFR3 (fibroblast growth factor receptor 3): IAGP from ClinVar PMID:10053006
